Curated Gene Ontology annotations of one organism
Evidence codes: EXP inferred from experiment; IDA direct assay; IPI physical interaction

diglucosylglycerate octanoyltransferase activity (molecular function, GO:0016414)
- octT (Diglucosylglycerate octanoyltransferase): enables, IDA PMID:26324178

glucosylglycerate hydrolase activity (molecular function, GO:0102547)
- ggh (Glucosylglycerate hydrolase): enables, EXP PMID:31316802; enables, EXP PMID:25341489

identical protein binding (molecular function, GO:0042802)
- C731_3354 (SnoaL-like domain protein): enables, IPI with UniProtKB:K5BJ73 PMID:33674467

protein tetramerization (biological process, GO:0051262)
- octT: involved in, IDA PMID:26324178

Organism: Mycolicibacterium hassiacum DSM 44199
